Jervell-Lange Nielsen syndrome
Mus musculus, Rat Genome Database disease ontology annotations

A form of long QT syndrome that is associated with congenital deafness. It is characterized by abnormal cardioelectrophysiology involving the VOLTAGE-GATED POTASSIUM CHANNEL. It results from mutation of KCNQ1 gene (Subtype 1 or JLN1) or the KCNE1 gene (Subtype 2 or JLN2).

Identifier: DOID:2842
Synonyms: cardio-auditory-syncope syndrome; Cardioauditory Syndrome of Jervell and Lange Nielsen; Deafness, Congenital, and Functional Heart Disease; Jervell and Lange Nielsen Syndrome; Jervell and Lange-Nielson syndrome; Prolonged QT Interval in EKG and Sudden Death
Parent terms: is a long QT syndrome
Child terms with annotated genes: Jervell And Lange-Nielsen Syndrome 2 (1); Jervell And Lange-Nielsen Syndrome 1 (2)
Evidence codes: IAGP association of genotype and phenotype; ISO sequence orthology

Genes annotated directly (2):
- Kcnq1 (potassium voltage-gated channel, subfamily Q, member 1): IAGP from MouseDO; ISO from CTD; ISO from ClinVar PMID:10090529; 2 more
- Kcne1 (potassium voltage-gated channel, Isk-related subfamily, member 1): IAGP from MouseDO; ISO from ClinVar PMID:10400998; ISO PMID:16987820; 2 more
